Organism: Homo sapiens
Source: Harmonizome dataset DisGeNET Gene-Disease Associations
Set type: disease
Association: gene-disease associations curated from genetic association studies
Measurement: genetic association by data aggregation from genome-wide association and other genetic association studies

Genes (18):
KRT20 IL6 IL10 ASPA CAT ROPN1L MAPK8 ASIP HAMP C3 MS4A1 ASPM BCL2 IGH BCL6 CXCL12 A1CF ATG5

Gene set: Intraocular Lymphoma
Link: https://www.disgenet.org/browser/0/1/0/C0281658
